# NFATC3

Organism: Homo sapiens
Source: miEAA, NPInter mature

microRNAs (24):
- hsa-miR-1276
- hsa-miR-186-3p
- hsa-miR-2355-5p
- hsa-miR-26b-3p
- hsa-miR-3135a
- hsa-miR-3163
- hsa-miR-324-3p
- hsa-miR-330-3p
- hsa-miR-340-3p
- hsa-miR-361-3p
- hsa-miR-371a-3p
- hsa-miR-410-3p
- hsa-miR-511-5p
- hsa-miR-518a-3p
- hsa-miR-520g-3p
- hsa-miR-520h
- hsa-miR-527
- hsa-miR-544b
- hsa-miR-545-3p
- hsa-miR-548c-3p
- hsa-miR-548d-3p
- hsa-miR-548p
- hsa-miR-561-3p
- hsa-miR-614
